# PD230284

Organism: Homo sapiens
Source: Probes & Drugs

Targets (10):
- ALDH1A1 (aldehyde dehydrogenase 1 family member A1): biochemical pActivity 4.6
- CTDSP1 (CTD small phosphatase 1): biochemical pActivity 5.44
- HSD17B10 (hydroxysteroid 17-beta dehydrogenase 10): biochemical pActivity 4.6
- KDM4E (lysine demethylase 4E): biochemical pActivity 4.5
- KMT2A (lysine methyltransferase 2A): biochemical pActivity 4.95
- MAPT (microtubule associated protein tau): biochemical pActivity 5.38
- MEN1 (menin 1): biochemical pActivity 4.95
- POLB (DNA polymerase beta): biochemical pActivity 4.7
- TP53 (tumor protein p53): biochemical pActivity 4.5
- TSHR (thyroid stimulating hormone receptor): biochemical pActivity 4.4
